Organism: Candida parapsilosis CDC317
Source: Gene Ontology annotations
Aspect: cellular component
Evidence codes: IEA electronic annotation

Genes annotated directly: part of, IEA (7):
SNP3 LSM6 SMX4 CPAR2_100580 CPAR2_700210 CPAR2_502040 CPAR2_702830

GO term: U5 snRNP
A ribonucleoprotein complex that contains small nuclear RNA U5, a heptameric ring of Sm proteins, as well as several proteins that are unique to the U5 snRNP, most of which remain associated with the U5 snRNA both while the U5 snRNP is free or assembled into a series of spliceosomal complexes.
Identifier: GO:0005682
Synonyms: snRNP U5
Parent terms: is a spliceosomal snRNP complex
